Organism: Homo sapiens
Source: Enrichr library PFOCR Pathways 2023
Set type: genes read from a pathway figure of a published paper
Resource: https://pfocr.wikipathways.org/

Genes (10):
- SORD (sorbitol dehydrogenase)
- PIGQ (phosphatidylinositol glycan anchor biosynthesis class Q)
- ALDOB (aldolase, fructose-bisphosphate B)
- KHK (ketohexokinase)
- GPI (glucose-6-phosphate isomerase)
- ALDOA (aldolase, fructose-bisphosphate A)
- RPE (ribulose-5-phosphate-3-epimerase)
- AKR1B1 (aldo-keto reductase family 1 member B)
- TKT (transketolase)
- ALDOC (aldolase, fructose-bisphosphate C)

Set: PMC7762580 F2
Study: PMC7762580
